FAS signaling pathway
Homo sapiens, PANTHER Pathway, Enrichment Map gene sets

Identifier: P00020

Genes (30):
SCIN, CFLAR, JUN, DFFB, DAXX, CASP8, FAF1, PARP1, CASP9, PARP2, MAP2K4, GSN, PARP4, MAPK10, CAPG, CASP6, CASP7, CASP10, MAP3K5, FASLG, PARP3, MAPK8, LMNB2, LMNA, FADD,
MAPK9, LMNB1, CASP3, APAF1, FAS
